Organism: Gallus gallus
Source: Gene Ontology annotations
Aspect: molecular function
Evidence codes: IBA biological aspect of ancestor; IDA direct assay; IEA electronic annotation

Genes annotated directly (6):
- AHSA1: enables, IEA; IBA
- AHSA2: enables, IEA; IBA
- DNAJA4 (DnaJ heat shock protein family (Hsp40) member A4): enables, IBA
- DNAJC15 (DnaJ heat shock protein family (Hsp40) member C15): enables, IBA
- LOC425431 (dnaJ homolog subfamily A member 1-like): enables, IBA
- MYBPC3 (myosin binding protein C3): enables, IDA PMID:2934553

Genes annotated directly: enables, IBA; IEA (6):
ATP1B3, DNAJB2, DNAJA1, ATP1B1, DNAJC24, NKRF

Genes annotated directly: enables, IEA (9):
A0A8V0X4X9, A0A8V0X772, DNAJB1, DNAJB4, DNAJB6, DNAJC10, HSCB, TOR1AIP1, TOR1AIP2

GO term: ATPase activator activity
Binds to and increases the activity of an ATP hydrolysis activity.
Identifier: GO:0001671
Synonyms: ATPase stimulator activity
Parent terms: is a molecular function activator activity
